# tripeptide transmembrane transporter activity

Organism: Mus musculus
Source: Gene Ontology annotations
Aspect: molecular function
Evidence codes: IEA electronic annotation; ISO sequence orthology; ISS sequence or structural similarity

Enables the transfer of a tripeptide, a compound containing three amino acids linked together by peptide bonds, from one side of a membrane to the other.

Genes annotated directly (2):
- Slc15a2 (solute carrier family 15 (H+/peptide transporter), member 2): enables, ISS; ISO
- Slc15a1 (solute carrier family 15 (oligopeptide transporter), member 1): enables, IEA; ISO

Further genes annotated to more specific terms (7):
- Slc25a40 (solute carrier family 25, member 40)
- Slc25a39 (solute carrier family 25, member 39)
- Abcc1 (ATP-binding cassette, sub-family C member 1)
- Gja1 (gap junction protein, alpha 1)
- Abcc4 (ATP-binding cassette, sub-family C member 4)
- Abcc5 (ATP-binding cassette, sub-family C member 5)
- Slc13a3 (solute carrier family 13 (sodium-dependent dicarboxylate transporter), member 3)

Identifier: GO:0042937
Parent terms: is a oligopeptide transmembrane transporter activity
Child terms with annotated genes: glutathione transmembrane transporter activity (7)
